Disease: growth hormone insensitivity with immune dysregulation 1, autosomal recessive
Species: Homo sapiens
Database: GenCC gene-disease validity submissions
Identifier: MONDO:0100211

Genes (1):
- STAT5B (signal transducer and activator of transcription 5B): moderate (autosomal recessive, Ambry Genetics); strong (autosomal recessive, Labcorp Genetics (formerly Invitae)) PMID:15827093 PMID:16787985; supportive (autosomal recessive, Orphanet) PMID:22419735; strong (autosomal recessive, PanelApp Australia) PMID:29844444; 2 more
